# transporter activity

Organism: Candida dubliniensis CD36
Source: Gene Ontology annotations
Aspect: molecular function
Evidence codes: IEA electronic annotation

Enables the directed movement of substances (such as macromolecules, small molecules, ions) into, out of or within a cell, accross or in between cells.

Genes annotated directly: enables, IEA (14):
CRP1, CD36_83200, ENA21, CCC2, PMR1, CD36_87150, PMC1, CD36_17110, PMA1, CD36_42960, CD36_50570, ENA2, CD36_04380, SPF1

Further genes annotated to more specific terms (223):
CD36_34690, DUR32, CD36_64604, CDR3, TPO3, CDR2, CD36_71810, HGT9, CD36_62940, CD36_40390, YCF1, CD36_01590, DUR4, HGT18, SGE1, CD36_17370, CD36_60900, PXA2, HGT13, CD36_06530, HET1, CD36_71750, CD36_15500, CD36_40200, CD36_08930,
FTR2, QDR1, HGT17, SUL2, GIT4, CD36_54070, VMA7, CD36_16990, CD36_63930, MLT1, ALI1, CD36_00780, SMF3, CD36_24640, SNQ2, CD36_61510, HGT7, CD36_27190, HST6, JEN1, HGT3, DUR35, CDR11, NAG3, VMA10,
CCH1, NDH51, HNM1, ITR1, CD36_33830, PHO84, HGT14, CD36_87710, GIT2, CD36_27200, CD36_43920, OPT4, CD36_09740, FGR2, SIT1, GIT1, MTE1, CD36_52870, CD36_28770, CUP5, CD36_08120, FESUR1, CD36_35150, CDR1, GIT3,
CD36_35530, HGT1, HGT20, CD36_41000, VMA4, CD36_19100, HOL4, NAG4, CD36_10040, YVC1, HGT19, UGA4, MNR2, CD36_44610, CD36_28610, HAK1, VMA13, CD36_06090, SLY41, DAL9, FLU1, CD36_30010, CD36_83190, CD36_45680, CD36_71350,
CD36_17330, CD36_81460, CNH1, TPO2, UGA6, ATP4, VCX1, VMA5, YOR1, PXA1, CD36_42400, HGT2, CD36_61900, SPO75, CD36_86680, CD36_43900, MAL31, FCY23, CD36_35440, FCY2, CNT, CD36_08700, CD36_08690, DUR7, PTR2,
CD36_26230, CD36_23410, CD36_46380, CD36_26350, GPT1, HGT12, NHX1, TNA1, ADP1, CD36_34870, CD36_35550, CD36_71800, CD36_05870, FTH2, FCY24, FCY21, AGP3, MDR1, CD36_64780, TPO5, MDL2, OPT5, CD36_45860, CD36_53660, CD36_19320,
QDR2, CD36_83410, SEO1, OPT8, HGT5, CD36_09590, ZRT2, HGT16, TPO4, TRK1, CD36_46230, ATP7, CD36_12830, CD36_25560, CD36_73830, ATP20, HGT4, PHO89, CD36_28410, CD36_06750, ALR1, FTR1, CD36_45930, CD36_16960, HGT10,
FTH1, CD36_17580, MDL1, HGT8, CD36_61640, CD36_64080, FLC2, AQY1, ATM1, ATP18, HGT6, CD36_00250, CD36_10080, HUT1, VMA11, ZRT101, XUT1, OPT7, SMF12, CD36_08890, CD36_62000, CD36_15510, MUP1, CD36_43440, CD36_31720,
CD36_12050, AVT4, HOL1, JEN2, STV1, CD36_83050, QDR3, OPT6, CD36_80360, CD36_27970, TIM23, ROA1, DAL7, MRS2, DUR3, CD36_34960, PHM7, CD36_85360, GEF2, CD36_04710, PTR22, CD36_12320, DAL8

Identifier: GO:0005215
Parent terms: is a molecular_function
Child terms with annotated genes: transmembrane transporter activity (225); lipid transfer activity (2); intramembrane lipid carrier activity (6)
